histone H3K36me3 reader activity
Mus musculus, Gene Ontology annotations

A histone reader that recognizes a histone H3 trimethylated at lysine 36.

Identifier: GO:0140003
Parent terms: is a histone H3 reader activity
Aspect: molecular function
Evidence codes: IBA biological aspect of ancestor; IDA direct assay; IEA electronic annotation; ISO sequence orthology; ISS sequence or structural similarity

Genes annotated directly (8):
- Phf1 (PHD finger protein 1): enables, IDA PMID:23104054; IEA; ISO
- Zcwpw1 (zinc finger, CW type with PWWP domain 1): enables, IDA PMID:32352380
- Msh6 (mutS homolog 6): enables, ISS; IEA; ISO
- Pwwp2a (PWWP domain containing 2A): enables, ISS; IEA; ISO
- Zmynd11 (zinc finger, MYND domain containing 11): enables, IDA PMID:24590075; IBA; IEA; ISO
- Sgf29 (SAGA complex associated factor 29): enables, ISS; IEA; ISO
- Phf19 (PHD finger protein 19): enables, IDA PMID:23104054; IEA; ISO
- Mtf2 (metal response element binding transcription factor 2): enables, IDA PMID:23104054
